Organism: Xenopus laevis
Source: Gene Ontology annotations
Aspect: cellular component
Evidence codes: IEA electronic annotation; ISS sequence or structural similarity

Genes annotated directly (3):
- dad1.S (defender against cell death 1 S homeolog): part of, IEA; ISS
- ddost.S (dolichyl-diphosphooligosaccharide--protein glycosyltransferase subunit (non-catalytic) S homeolog): part of, ISS
- stt3a.L: part of, ISS

Genes annotated directly: part of, IEA (10):
- dad1.L (defender against cell death 1 L homeolog)
- ostc.L
- ostc.S
- rpn1.L (ribophorin I L homeolog)
- rpn1.S (ribophorin I S homeolog)
- rpn2.L (ribophorin II L homeolog)
- rpn2.S (ribophorin II S homeolog)
- stt3b.L
- stt3b.S
- tmem258.L (transmembrane protein 258 L homeolog)

GO term: oligosaccharyltransferase complex
A protein complex that is found in the endoplasmic reticulum membrane of eukaryotes and transfers lipid-linked oligosaccharide precursor to asparagine residues on nascent proteins. The complex includes at least eight non-identical subunits. Different forms of the complex containing distinct subunits have been detected in mammals.
Identifier: GO:0008250
Synonyms: oligosaccharyl transferase complex; OST complex
Parent terms: is a membrane protein complex; is a endoplasmic reticulum protein-containing complex; is a transferase complex; part of endoplasmic reticulum membrane
